POLR3GL
Homo sapiens, Enrichr library BioPlex 2017

Set type: proteins that physically interact with the named protein or belong to its complex
Resource: http://bioplex.hms.harvard.edu/

Genes (14):
CRCP, POLR3A, POLR3E, CHRNA9, POLR3K, POLR1D, POLR2L, POLR3C, POLR3D, POLR1C, OBSL1, POLR3B, POLR3H, POLR3F
